regulation of heterotypic cell-cell adhesion
Homo sapiens, Harmonizome dataset GO Biological Process Annotations

Any process that modulates the frequency, rate, or extent of heterotypic cell-cell adhesion. (Gene Ontology, GO_0034114)

Link: http://amigo.geneontology.org/amigo/term/GO:0034114
Set type: biological process
Association: gene-biological process associations from curated gene annotations
Measurement: association by literature curation

Genes (16):
- FGB (fibrinogen beta chain)
- IL1RN (interleukin 1 receptor antagonist)
- TNF (tumor necrosis factor)
- ADIPOQ (adiponectin, C1Q and collagen domain containing)
- FGA (fibrinogen alpha chain)
- MAP2K5 (mitogen-activated protein kinase kinase 5)
- BMP7 (bone morphogenetic protein 7)
- KLF4 (KLF transcription factor 4)
- FGG (fibrinogen gamma chain)
- CD44 (CD44 molecule (IN blood group))
- APOA1 (apolipoprotein A1)
- ALOX15 (arachidonate 15-lipoxygenase)
- MYADM (myeloid associated differentiation marker)
- GCNT2 (glucosaminyl (N-acetyl) transferase 2 (I blood group))
- MAPK7 (mitogen-activated protein kinase 7)
- IL1B (interleukin 1 beta)
